# telomere cap complex

Organism: Macaca mulatta
Source: Gene Ontology annotations
Aspect: cellular component
Evidence codes: IEA electronic annotation

A complex of DNA and protein located at the end of a linear chromosome that protects and stabilizes a linear chromosome.

Genes annotated directly (1):
- TERF2 (telomeric repeat binding factor 2): part of, IEA

Further genes annotated to more specific terms (10):
TERF1, TERF2IP, POT1, TINF2, ACD, CTC1, TERB1, STN1, CDK3, TEN1

Identifier: GO:0000782
Parent terms: is a protein-DNA complex; part of chromosome, telomeric repeat region
Child terms with annotated genes: nuclear telomere cap complex (11)
